# resistance to chemicals: decreased (YTX-465)

Organism: Saccharomyces cerevisiae S288C
Source: Saccharomyces Genome Database phenotype annotations

Genes whose perturbation gives this phenotype (2):
- UBX2 (Ubx2p): null, classical genetics, unable to grow at lower concentrations of YTX-465 than required to inhibit growth of wt cells PMID:30517862
- MGA2 (Mga2p): null, classical genetics, unable to grow at 10- to 20-fold lower concentrations of YTX-465 than required to inhibit growth of  PMID:30517862

Parent terms: is a resistance to chemicals: decreased
